# Horsepox virus HSPV008

Organism: Homo sapiens
Source: Enrichr library Virus-Host PPI P-HIPSTer 2020
Set type: human proteins that interact, or are predicted to interact, with a virus or viral protein
Resource: http://phipster.org/

Genes (187):
ABTB1, ABTB2, ABTB3, ASB9, BACH1, BACH2, BARD1, BCL6, BCL6B, BRCA1, BTBD1, BTBD16, BTBD17, BTBD18, BTBD19, BTBD2, BTBD3, BTBD6, BTBD7, BTBD8, BTBD9, CCIN, CUL1, ECT2, ENC1,
ESR1, GAN, GMCL1, GMCL2, GRB2, GZF1, HIC1, HIC2, IBTK, IVNS1ABP, KBTBD11, KBTBD12, KBTBD13, KBTBD2, KBTBD3, KBTBD4, KBTBD6, KBTBD7, KBTBD8, KCNA6, KCNB1, KCNB2, KCNC1, KCNC4, KCND1,
KCNF1, KCNG2, KCNG3, KCNRG, KCNS3, KCTD1, KCTD10, KCTD12, KCTD13, KCTD14, KCTD16, KCTD18, KCTD19, KCTD20, KCTD21, KCTD3, KCTD4, KCTD6, KCTD8, KEAP1, KLHL1, KLHL10, KLHL11, KLHL12, KLHL13,
KLHL14, KLHL15, KLHL17, KLHL18, KLHL2, KLHL20, KLHL21, KLHL22, KLHL23, KLHL24, KLHL25, KLHL26, KLHL27, KLHL28, KLHL29, KLHL3, KLHL30, KLHL31, KLHL32, KLHL34, KLHL36, KLHL38, KLHL4, KLHL40, KLHL41,
KLHL42, KLHL5, KLHL6, KLHL7, KLHL8, KLHL9, LGALS3BP, LZTR1, MCPH1, MYNN, NACC1, NACC2, NBN, NEDD8, PARP1, PATZ1, PAXIP1, RAD23B, RB1, RBL1, RBL2, RCBTB1, RCBTB2, RHOBTB1, RHOBTB2,
RHOBTB3, SANBR, SHKBP1, SKP1, SKP2, SLX4, SOCS2, SPOP, SPOPL, SQSTM1, SRC, STAT3, SUMO1, SUMO2, TNFAIP1, UBB, UBC, UBD, VHL, VHLL, ZBTB1, ZBTB10, ZBTB11, ZBTB12, ZBTB14,
ZBTB16, ZBTB17, ZBTB18, ZBTB2, ZBTB20, ZBTB21, ZBTB22, ZBTB24, ZBTB25, ZBTB26, ZBTB3, ZBTB32, ZBTB33, ZBTB34, ZBTB35, ZBTB37, ZBTB38, ZBTB39, ZBTB4, ZBTB40, ZBTB41, ZBTB42, ZBTB43, ZBTB44, ZBTB45,
ZBTB46, ZBTB47, ZBTB48, ZBTB49, ZBTB5, ZBTB6, ZBTB7A, ZBTB7B, ZBTB7C, ZBTB8A, ZBTB8B, ZBTB9
